Organism: Mus musculus
Source: miEAA, miRPathDB GO Biological process mature

microRNAs (1):
- mmu-miR-133b-3p

microRNA set: regulation of phagocytosis
